GO term: anterior/posterior axis specification, embryo
Species: Gallus gallus
Database: Gene Ontology annotations
Description: The specification of the anterior/posterior axis of the embryo by the products of genes expressed maternally and genes expressed in the zygote.
Identifier: GO:0008595
Parent terms: is a embryonic axis specification; is a anterior/posterior axis specification; part of tripartite regional subdivision
Child terms with annotated genes: maternal determination of anterior/posterior axis, embryo (6)
Aspect: biological process
Evidence codes: IEA electronic annotation; ISS sequence or structural similarity

Genes annotated directly (2):
- TASOR (transcription activation suppressor): involved in, IEA
- TBX3 (T-box transcription factor 3): involved in, IEA; ISS

Further genes annotated to more specific terms (6):
- PLD6 (phospholipase D family member 6)
- TDRD1 (tudor domain containing 1)
- TDRD7 (tudor domain containing 7)
- LOC121107539 (tudor and KH domain containing)
- TDRKH (tudor and KH domain containing)
- TDRD5 (tudor domain containing 5)
